Organism: Homo sapiens
Source: GenCC gene-disease validity submissions

Genes (1):
- CDC14A (cell division cycle 14A): strong (autosomal recessive, Labcorp Genetics (formerly Invitae)) PMID:251318 PMID:282644

Disease: autosomal recessive nonsyndromic deafness 105
Identifier: MONDO:0014849
